Organism: Rattus norvegicus
Source: Rat Genome Database disease ontology annotations
Evidence codes: ISO sequence orthology; ISS sequence or structural similarity

Genes annotated directly (1):
- Slc25a12 (solute carrier family 25 member 12): ISO from CTD; ISO from OMIM; ISO from ClinVar PMID:17576681; 1 more

Disease: developmental and epileptic encephalopathy 39
A developmental and epileptic encephalopathy characterized by global developmental delay apparent in early infancy, early-onset seizures, hypotonia, poor motor function, and hypomyelination in the brain that has material basis in mutation in the SLC25A12 gene on chromosome 2q31.
Identifier: DOID:0080349
Synonyms: AGC1 deficiency; aspartate-glutamate carrier 1 deficiency; DEE39; early infantile epileptic encephalopathy 39; EIEE39; epileptic encephalopathy with global cerebral demyelination
Parent terms: is a early infantile epileptic encephalopathy; is a autosomal recessive disease; is a developmental and epileptic encephalopathy; is a mitochondrial metabolism disease; is a Hereditary Central Nervous System Demyelinating Diseases
